Relations of Homo sapiens LINC-PINT in curated interaction databases, through Pathway Commons

LINC-PINT interacts with FOXM1 (IntAct) [PMID 33754036]; PAF1 (IntAct) [PMID 30367041]; PHF5A (IntAct) [PMID 30367041]; SF3B6 (IntAct) [PMID 30367041]; SMCHD1 (IntAct) [PMID 30367041]; SNRPD1 (IntAct) [PMID 30367041]; SNRPD2 (IntAct) [PMID 30367041]; SNRPD3 (IntAct) [PMID 30367041]; TUBB (IntAct) [PMID 30367041]; UBE2E1 (IntAct) [PMID 30367041].